Organism: Rattus norvegicus
Source: Rat Genome Database disease ontology annotations
Further genes annotated only to more specific terms: 309
Evidence codes: ISO sequence orthology

Genes annotated directly (1):
- Alb (albumin): ISO PMID:20603593

Disease: blood protein disease
Hematologic diseases caused by structural or functional defects of BLOOD PROTEINS.
Identifier: DOID:620
Synonyms: blood protein disorder; blood protein disorders
Parent terms: is a hematopoietic system disease
Child terms with annotated genes: sickle cell disease (48); dysgammaglobulinemia (28); protein S deficiency (5); agammaglobulinemia (54); antithrombin III deficiency (3); protein C deficiency (6); Anhaptoglobinemia (2); Hypoproteinemia (27); Paraproteinemias (173); Hypergammaglobulinemia (15); Hypergastrinemia (1); Kininogen Deficiency, High Molecular Weight and Low Molecular Weight (1)
